Gene set: hsa-miR-4502
Species: Homo sapiens
Database: Harmonizome dataset TargetScan Predicted Nonconserved microRNA Targets
Link: http://www.targetscan.org/cgi-bin/targetscan/vert_70/targetscan.cgi?mirg=hsa-miR-4502
Set type: microRNA
Association: target gene-microRNA associations predicted using nonconserved miRNA seed sequences
Measurement: association by computational motif search

Genes (427):
RB1CC1 LRCH3 OFD1 WASHC4 FKTN TMEM200A FBXL2 COLEC12 ERO1B PAH CPA3 TANC1 TM6SF1 AP1B1 BID NIPA2 DBT AGO2 GRPEL2 TEX36 FKBP4 PIAS2 CFAP57 PLCE1 ANKRD50
FFAR3 ZNF776 FPR1 EYA1 UGDH ZNF562 PCDH17 ZNF552 RBBP9 MYO1B DISC1 DDX4 MATN2 TXNDC12 ROGDI DDX20 ZNF587B CACNA2D3 DUOX1 GRIN2A COX19 NDUFC2 GPM6B BRIX1 NEDD4
NCOA4 EFCC1 ADAMTS1 RFX7 ZNF875 PROM1 HSD17B6 SYNGR3 ZNF493 KLHL18 ATAD1 CAMTA1 CAT STAM2 LHFPL1 OARD1 HSH2D KLHL7 DDX42 GLYAT UBL3 GYPA ZNF573 PATL2 VCAM1
SLC2A2 BEST3 TRPC5 SLC38A4 CX3CR1 PDK4 ARHGAP11A POGK NAP1L5 ZNF354A NEK11 RNF185 CCAR1 CTDSPL2 P3H2 GPC2 BIRC2 DBF4 TMEM40 BRD9 CHAD DNAJC27 TPD52L3 CCN2 ZNF37A
PCYOX1L NUDT15 HS3ST4 PIGX PXYLP1 PABPC1L2B GPR132 AADAT PABPC1L2A CD96 DTX3 DDC BCL2L11 SWSAP1 GKAP1 NALF1 DCTN2 MRPL32 NUDT4 GRIN2C USP24 H3C2 ZNF682 TLCD2 HYCC1
ZBED2 ATOH7 ZNF511 PSMA5 DOCK4 DNAJC12 MADCAM1 GREB1 TIMM17A PGAM4 PLPP5 PLAGL1 TOPORS KRT222 CAVIN4 LOXL3 TMED7 BLOC1S6 DNALI1 OPRK1 POLE2 GORAB CALCA SEMA3A UFD1
IGSF6 HOXA13 ESCO2 IGSF5 MXRA7 PTCH2 CAMSAP2 C6orf118 MED12L SRP72 DPH7 PAIP2B SLC39A8 KIR3DL2 TRMT2B EIF5A2 ALG6 DYNAP NSL1 WAPL RNF169 TOR1AIP2 NIFK SHFL EML4
DRC11 HSPE1-MOB4 MOB4 RAB3B ARFGEF1 CD38 UNC80 SNAI3 PLPP4 CCDC47 LRCH2 WBP2NL TLR8 DDX21 TBC1D4 GMCL1 TUFT1 OCLN SLC44A5 TRNT1 DRC4 BCKDHB CNTN2 ADPGK HDDC2
ZKSCAN7 ZEB1 MAOA DDHD1 KIAA0586 MED31 LTO1 TCF12 POU6F1 YAF2 RAB3GAP2 SGK2 PLEKHH2 CEBPG ULK2 TTC38 KLHL1 ERC2 RHBDL2 RPS29 MBP LRPPRC GSTT2B CLU TBC1D8B
FBXL7 SLC6A4 MUC20 DEFB4A DEFB4B DENND4C ACP1 TMEM184C SS18L1 ANKRA2 C8orf34 KCNQ3 POFUT2 RUSC2 CNOT10 ZNF638 ABHD12B HHLA1 GSTT2 SLC17A8 CREBRF SAP30L PLXDC1 UBQLN2 PHACTR3
LPIN2 HOXC13 GABRA4 ASTN2 MAGEL2 AQP11 INPP4B CKAP2 RGS2 PDHA2 YES1 RHOT1 CD300LG NAALADL2 ZNF235 FBLN7 DMAC2L WFDC10B CYP19A1 STK35 RFESD UBE2N ANKRD46 IL6ST PPP1R2
TAF9 LANCL2 GHR VPS37A SLC26A1 SLC7A2 ZNF549 SLC35F2 FBXO25 ZNF382 ANGPTL2 SEL1L SLC9D1 TMEM212 CGN FAM81B ANKFY1 ZNF816 PTPN14 OXR1 ZBTB41 MAN2A2 MPZL3 COL11A2 PPP1R12B
HS3ST2 RYR2 VPS13A ULBP1 UVSSA CHIC1 TBL2 ZNF568 ANTXR1 ABCC3 OLFML1 API5 NUF2 NADSYN1 CREB3L2 PTPN1 TRIM5 SLC26A2 COL9A1 AFF1 CCDC14 SRR GRSF1 C11orf21 ZBTB2
PDLIM4 PAAF1 CHRDL1 FAM149B1 IMPA1 PCDH20 TSSK1B MRPL45 CXCL13 RASSF4 SERAC1 BORCS5 LINGO3 TCOF1 SH3BP5L GEM LDHAL6A TMEM163 GPX5 SP7 CFAP69 SS18 PRDM4 FOXR2 ZC3H18
CERKL NPVF HMGCLL1 AKAP14 CPN2 TRIM37 ATP5IF1 DDX59 ANKDD1A HEY2 WDTC1 ABCD2 HDAC9 SYNPO2 GOLGA6L10 HDHD2 MAN2A1 SEC16B UPF3B LVRN KLHL20 HACE1 SPG7 ELAPOR1 ZNF850
ABCC9 PCGF5 CCSER2 VTA1 SACK1D AQP8 PRLR KATNAL2 RIPOR2 SLC14A1 SIK2 ZNF561-AS1 RELT FAM162B TTC31 ZNF706 PANX2 SAMD9 TMCO1 LOC391003 TMEM71 DEFB129 RALB FREM2 IFIT5
SLC20A2 SULF1 OLFM1 C19orf12 RBM27 AKR1E2 PNLIPRP3 ARHGEF18 FHL1 BCDIN3D PTPRK PROSER3 PRXL2A FLOT2 FAM20B FANCA SMC2 KIF3C ADGRF5 CD46 PRAMEF19 RAB36 TAF1B GPM6A TNFSF13B
SCN2A IFT70A
